Gene list: I1L(WBbt:0004746)
Species: Caenorhabditis elegans
Database: WormEnrichr library Anatomic Associations WormBase 2018
Set type: genes associated with an anatomical structure

Genes (19):
unc-32, unc-9, dop-4, hlh-14, tbx-2, rict-1, odr-1, nlp-3, rig-3, tmc-1, unc-17, ceh-34, unc-7, ric-19, flp-6, pdfr-1, dkf-1, frpr-4, gfi-1
